Organism: Homo sapiens
Source: CellMarker 2.0
Tissue: Lymph
Condition: Angioimmunoblastic T-cell lymphomas

Marker genes (2):
- CR2 (complement C3d receptor 2): reported as CD21; experiment (PMID 30952970)
- FCER2 (Fc epsilon receptor II): reported as CD23; experiment (PMID 30952970)

Cell type: Follicular dendritic cell, Lymph, Angioimmunoblastic T-cell lymphomas
Cell Ontology: CL:0000442
Papers: The pathological features of angioimmunoblastic T-cell lymphomas with IDH2 R172 mutations. Modern pathology : an official journal of the United States and Canadian Academy 2019 (PMID 30952970)
